GO term: positive regulation of apoptotic cell clearance
Species: Macaca mulatta
Database: Gene Ontology annotations
Description: Any process that activates or increases the frequency, rate or extent of apoptotic cell clearance.
Identifier: GO:2000427
Synonyms: positive regulation of apoptotic cell removal; positive regulation of efferocytosis; positive regulation of programmed cell clearance
Parent terms: is a positive regulation of phagocytosis; is a regulation of apoptotic cell clearance
Regulates: positively regulates apoptotic cell clearance
Child terms with annotated genes: positive regulation of engulfment of apoptotic cell (1)
Aspect: biological process
Evidence codes: IEA electronic annotation

Genes annotated directly: involved in, IEA (5):
- C3 (complement C3)
- LOC721200 (complement C4-A)
- LOC714514 (complement C3)
- LOC723314
- C4B (complement C4B (Chido/Rodgers blood group))

Further genes annotated to more specific terms (1):
- TREM2 (triggering receptor expressed on myeloid cells 2)
